microRNA set: AACUGGC
Species: Gallus gallus
Database: miEAA, miRBase Seed family mature

microRNAs (1):
- gga-miR-1631
